Organism: Bos taurus
Source: Gene Ontology annotations
Aspect: biological process
Evidence codes: IBA biological aspect of ancestor

Genes annotated directly (1):
- MTBP (MDM2 binding protein): involved in, IBA

GO term: traversing start control point of mitotic cell cycle
A cell cycle process by which a cell commits to entering S phase via a positive feedback mechanism between the regulation of transcription and G1 CDK activity.
Identifier: GO:0007089
Parent terms: is a positive regulation of G1/S transition of mitotic cell cycle
